# spindle position defective early emb WBPhenotype:0000762

Organism: Caenorhabditis elegans
Source: WormEnrichr library Phenotypes WormBase 2018
Set type: genes associated with a phenotype

Genes (23):
- cdc-42 (Cell division control protein 42 homolog)
- dnc-2 (putative dynactin subunit 2)
- dyrb-1 (Dynein light chain roadblock)
- ect-2 (Protein ECT2)
- ekl-1 (Tudor domain-containing protein)
- fzy-1 (WD repeat-containing protein fzy-1)
- gpr-1 (G-protein regulator 1)
- gpr-2 (G-protein regulator 2)
- mat-1 (Cell division cycle protein 27 homolog)
- mel-26 (Protein maternal effect lethal 26;Protein roadkill)
- par-2 (RING-type domain-containing protein)
- pas-3 (Proteasome subunit alpha type-4)
- pfd-6 (putative prefoldin subunit 6)
- rho-1 (Ras-like GTP-binding protein rhoA)
- rpt-6 (26S proteasome regulatory subunit 8)
- skr-1 (Skp1-related protein)
- skr-2 (Skp1-related protein)
- tbb-2 (Tubulin beta-2 chain)
- ubc-12 (NEDD8-conjugating enzyme ubc-12)
- use-1 (Vesicle transport protein USE1)
- zen-4 (Kinesin-like protein)
- zyg-8 (Serine/threonine-protein kinase zyg-8)
- zyg-9 (Zygote defective protein 9)
